Organism: Homo sapiens
Source: miEAA, miRWalk GO mature

microRNAs (10):
hsa-miR-1-3p hsa-miR-133a-3p hsa-miR-133b hsa-miR-197-3p hsa-miR-211-5p hsa-miR-26b-5p hsa-miR-320a-3p hsa-miR-335-5p hsa-miR-361-3p hsa-miR-7-5p

microRNA set: GO0071805 potassium ion transmembrane transport
